GOBP_NEGATIVE_REGULATION_OF_TRANSFORMING_GROWTH_FACTOR_BETA1_PRODUCTION
Homo sapiens, MSigDB 2026.2.Hs, GO biological process

negative regulation of transforming growth factor beta1 production

Exact source: GO:0032911

Members (5):
FURIN GATA6 LAPTM4B TSKU TYROBP
